Cell type: Lymphocyte, Bone marrow
Species: Mus musculus
Database: CellMarker 2.0
Cell Ontology: CL:0000542
Papers: Phenotype analysis of lymphocyte subsets in normal human bone marrow. American journal of clinical pathology 1990 (PMID 1700596) | Engraftment of NOD/SCID/gammac(null) mice with multilineage neoplastic cells from patients with juvenile myelomonocytic leukaemia. British journal of haematology 2005 (PMID 15982344) | Population snapshots predict early haematopoietic and erythroid hierarchies. Nature 2018 (PMID 29466336) | Single-cell characterization of haematopoietic progenitors and their trajectories in homeostasis and perturbed haematopoiesis. Nature cell biology 2018 (PMID 29915358) | Multi-modal Single-Cell Analysis Reveals Brain Immune Landscape Plasticity during Aging and Gut Microbiota Dysbiosis. Cell reports 2020 (PMID 33264626) | Deficiency of histone lysine methyltransferase SETDB2 in hematopoietic cells promotes vascular inflammation and accelerates atherosclerosis. JCI insight 2021 (PMID 34003795) | Follicular T cells are clonally and transcriptionally distinct in B cell-driven mouse autoimmune disease. Nature communications 2021 (PMID 34795279)
Tissue: Bone marrow
Condition: normal

Marker genes (22):
- Ccl5 (C-C motif chemokine ligand 5): single-cell sequencing (PMID 29915358)
- Ccr7 (C-C motif chemokine receptor 7): single-cell sequencing (PMID 29466336)
- Ccr9 (C-C motif chemokine receptor 9): single-cell sequencing (PMID 29466336)
- Cd19 (CD19 antigen): experiment (PMID 15982344)
- Cd2 (CD2 antigen): experiment (PMID 1700596)
- Cd3e (CD3 antigen, epsilon polypeptide): reported as CD3; experiment (PMID 15982344, 1700596)
- Cd3g (CD3 antigen, gamma polypeptide): experiment (PMID 34003795)
- Cd79a (CD79A antigen (immunoglobulin-associated alpha)): single-cell sequencing (PMID 29466336)
- Cd79b (CD79B antigen): experiment (PMID 34003795)
- CD8: experiment (PMID 1700596)
- Dntt (deoxynucleotidyltransferase, terminal): single-cell sequencing (PMID 29466336)
- Flt3 (FMS-like tyrosine kinase 3): single-cell sequencing (PMID 29466336)
- Igll1 (immunoglobulin lambda-like polypeptide 1): single-cell sequencing (PMID 29466336)
- Kit (Kit proto-oncogene receptor tyrosine kinase): reported as CD117; experiment (PMID 33264626)
- KLRF1: experiment (PMID 34795279)
- Lck (lck proto-oncogene, Src family tyrosine kinase): single-cell sequencing (PMID 29466336)
- Lef1 (lymphoid enhancer binding factor 1): single-cell sequencing (PMID 29466336)
- Lsp1 (lymphocyte specific 1): single-cell sequencing (PMID 29466336)
- Mzb1 (marginal zone B and B1 cell-specific protein 1): single-cell sequencing (PMID 29466336)
- Ncam1 (neural cell adhesion molecule 1): reported as CD56; experiment (PMID 15982344)
- Vpreb1a (V-set pre-B cell surrogate light chain 1A): single-cell sequencing (PMID 29466336)
- Vpreb3 (V-set pre-B cell surrogate light chain 3): single-cell sequencing (PMID 29466336)
